Organism: Homo sapiens
Source: miEAA, GO Annotations indirect mature

microRNAs (1):
hsa-miR-24-3p

microRNA set: U5 snRNA 3'-end processing (GO:0034476)
